GO term: selenide, water dikinase activity
Species: Pseudomonas aeruginosa PAO1
Database: Gene Ontology annotations
Description: Catalysis of the reaction: ATP + H2O + hydrogen selenide = AMP + 3 H+ + phosphate + selenophosphorate.
Identifier: GO:0004756
Synonyms: selenophosphate synthase activity
Parent terms: is a kinase activity; is a phosphotransferase activity, paired acceptors
Aspect: molecular function
Evidence codes: IBA biological aspect of ancestor; IEA electronic annotation; ISS sequence or structural similarity

Genes annotated directly (1):
- selD (selenide, water dikinase): enables, IEA; IBA; ISS PMID:1606960
